cutaneous mastocytosis
Homo sapiens, Harmonizome dataset DISEASES Text-mining Gene-Disease Association Evidence Scores

Set type: disease
Association: gene-disease associations from automated text-mining of biomedical literature
Measurement: association by text-mining

Genes (180):
ZNF185, HDC, CMA1, GCNT4, KIT, GCNT1, GCNT2, TPH1, ISM1, IL2, SNHG12, MMP10, GFUS, KITLG, FBXO31, CTRL, THY1, HLA-B, FBXO21, STK16, NDST3, MTSS1, PTGDS, NDST1, RBSN,
NDST2, HS3ST1, GLCE, PLA2G2D, CD4, PSMC5, PSMC4, FIP1L1, PLA2G1B, SERPINC1, PLA2G4A, PTGIR, VIT, CD276, LYZ, CPA3, NDUFC2, PRF1, F2R, TNF, TNFRSF8, ENPP3, DHDH, CTSC, TPP2,
CLC, PDGFRA, CD34, H2AC20, H2AC19, H2AC18, CD68, MIXL1, PLA2G2A, CD84, TAC1, UCKL1, CTSG, TNFSF9, TYR, UCK1, GZMH, CCDC34, MVD, FN1, RBPJ, UCK2, CD63, HDLBP, WRNIP1,
STK3, PSMD4, ICAM1, CCNC, MYO1G, HAVCR1, HAL, CD28, SGPL1, PTBP2, DMRT1, ATP6V0A1, FCGR1A, PDYN, MSRA, STK26, LPO, CD40, PLCG2, SRGN, MUC4, TET2, SCD, SPN, PALLD,
CD80, AOC3, CTCFL, ALPG, ALPP, ALPL, CD86, MT2A, SLAMF1, TMBIM4, IFNA2, HSD17B10, BAGE2, IKBKG, PCSK6, NLRP12, SCGB1A1, MIA, GSTM2, HOXB13, IL3, CD58, TMPO, STING1, CD69,
HPSE, MED28, CTLA4, DDC, SERPINB6, SERPINA5, MSR1, SEMG1, HEXD, CALM3, CALM2, FASLG, ITK, CALM1, GJA4, NAGA, QDPR, DHPS, HTN3, PPARGC1B, PTGER4, PTBP1, TRAC, MPO, KNG1,
AHCY, PROP1, ICAM2, F12, IL13, IFNG, AGA, TFAP2A, UBA52, CALCA, PTGDR, PLG, FADS2, SST, CD48, FCER1A, CD200, AMY2A, MLXIPL, FCER2, PGM1, LAX1, SERPINB1, CRHR1, FURIN,
NLRP3, CD163, PTPRC, S100A9, NTS
